tRNA binding (GO:0000049)
Caenorhabditis elegans, WormEnrichr library GO Molecular Function GeneRIF

Set type: genes linked to the term through PubMed papers that mention both

Genes (11):
- clk-1 (NADPH-dependent 3-demethoxyubiquinone 3-hydroxylase, mitochondrial)
- clk-2 (Telomere length regulation protein clk-2)
- eftu-2 (Tr-type G domain-containing protein)
- gars-1 (Glycine--tRNA ligase)
- gro-1 (C2H2-type domain-containing protein)
- let-7 (ncRNA)
- mtcu-1 (TrmE-type G domain-containing protein)
- mtcu-2 (Protein MTO1 homolog, mitochondrial)
- mttu-1 (putative mitochondrial tRNA-specific 2-thiouridylase 1)
- qars-1 (glutamine--tRNA ligase;putative glutamine--tRNA ligase)
- snpc-4 (snRNA-activating protein complex subunit 4 homolog)
